Relations of Homo sapiens PLA2G7 in MSigDB transcription factor motif sets, through Pathway Commons

PLA2G7 has its expression controlled by MAZ.